GO term: membrane (part 2 of 2)
Species: Rattus norvegicus
Database: Gene Ontology annotations
Description: A lipid bilayer along with all the proteins and protein complexes embedded in it and attached to it.
Identifier: GO:0016020
Parent terms: is a cellular anatomical structure
Child terms with annotated genes: annulate lamellae (7); plasma membrane (6350); clathrin-coated pit (72); outer membrane (247); extrinsic component of membrane (192); organelle membrane (3516); phagophore assembly site membrane (21); nuclear outer membrane-endoplasmic reticulum membrane network (1264); coated membrane (103); side of membrane (741); plasma membrane region (1543); membrane protein complex (1277); membrane microdomain (357)
Aspect: cellular component
Further genes annotated only to more specific terms: 3971
Evidence codes: EXP inferred from experiment; HDA high-throughput direct assay; IBA biological aspect of ancestor; IC inferred by curator; IDA direct assay; IEA electronic annotation; IMP mutant phenotype; ISO sequence orthology; ISS sequence or structural similarity; NAS non-traceable author statement; TAS traceable author statement

Genes annotated directly: located in, IEA, continued:
Or52m1, Or52m2, Or52n1, Or52n1b, Or52n2, Or52n20, Or52n2b, Or52n2e, Or52n2f, Or52n3, Or52n4, Or52n4c, Or52n4d, Or52n4e, Or52p1, Or52p2, Or52r1, Or52r1c, Or52s1, Or52s19, Or52s1b, Or52s20, Or52s6, Or52w1, Or52x1,
Or52z12, Or52z13, Or52z14, Or55b10, Or55b4, Or56a3b, Or56a5, Or56b2, Or56b2b, Or56b2k, Or56b6, Or56b6b, Or5a1, Or5a21, Or5a3, Or5ac15, Or5ac19, Or5ac21, Or5ac22, Or5ac23, Or5ac23b, Or5ac24, Or5ac25, Or5ae1, Or5ae2,
Or5af1, Or5af1b, Or5af1c, Or5ak22, Or5ak24, Or5ak25, Or5ak4, Or5al1, Or5al5b, Or5al7, Or5an10, Or5an1b, Or5an6, Or5an9, Or5ap2, Or5ap2b, Or5aq1, Or5aq1b, Or5aq1d, Or5aq6, Or5aq7, Or5aq7b, Or5ar1, Or5as1, Or5au1,
Or5b100, Or5b102, Or5b104, Or5b104b, Or5b105, Or5b106, Or5b107, Or5b109, Or5b113, Or5b114, Or5b116, Or5b116b, Or5b12, Or5b123, Or5b123b, Or5b124, Or5b12b, Or5b17, Or5b21, Or5b24, Or5b3, Or5b95, Or5b95l1, Or5b96, Or5b99,
Or5bb12, Or5be3, Or5bh3, Or5bs2, Or5c1, Or5d14, Or5d14l1, Or5d18, Or5d20, Or5d35, Or5d37, Or5d40, Or5d41, Or5d41b, Or5d45, Or5d46, Or5d47, Or5e1, Or5g24, Or5g25, Or5g27, Or5g27b, Or5g28, Or5g29, Or5g9,
Or5h17, Or5h17b, Or5h17c, Or5h18, Or5h24, Or5h24b, Or5h25, Or5h25b, Or5h25d, Or5h26, Or5h26b, Or5h27, Or5h27b, Or5i1, Or5j1, Or5k14, Or5k15, Or5k16, Or5k17, Or5k3, Or5k8, Or5l13, Or5l14b, Or5m10, Or5m10b,
Or5m11, Or5m13, Or5m13b, Or5m3, Or5m5, Or5m8, Or5m9, Or5o1, Or5p1, Or5p4, Or5p5, Or5p50, Or5p52, Or5p53, Or5p56, Or5p58, Or5p59, Or5p5b, Or5p6, Or5p60b, Or5p60c, Or5p60d, Or5p66, Or5p66b, Or5p68,
Or5p69, Or5p69b, Or5p6b, Or5p72, Or5p73, Or5p76, Or5p76b, Or5p78, Or5p78c, Or5p79, Or5p80, Or5p81, Or5t16, Or5t18, Or5t5, Or5t5b, Or5t7, Or5t9, Or5t9b, Or5v1b, Or5w1, Or5w11, Or5w12, Or5w13, Or5w13b,
Or5w14, Or5w15, Or5w16, Or5w17, Or5w18, Or5w19, Or5w20, Or5w22, Or5w8, Or5w8b, Or6a2, Or6aa1, Or6aa1b, Or6ae1, Or6al1, Or6al2, Or6all1, Or6b1, Or6b13, Or6b2, Or6b3, Or6b6, Or6b9, Or6c1, Or6c1h,
Or6c2, Or6c201, Or6c202, Or6c202e, Or6c206, Or6c207, Or6c208, Or6c208b, Or6c211, Or6c212, Or6c213c, Or6c213f, Or6c214, Or6c214b, Or6c215, Or6c216, Or6c219, Or6c2b, Or6c3, Or6c33, Or6c33b, Or6c35, Or6c35d, Or6c35f, Or6c38,
Or6c3b, Or6c3d, Or6c63, Or6c66b, Or6c68, Or6c69, Or6c69b, Or6c69d, Or6c69e, Or6c6b, Or6c6f, Or6c6h, Or6c6i, Or6c7, Or6c70, Or6c74, Or6c75, Or6c76b, Or6c8, Or6c88, Or6d12, Or6d12b, Or6d12c, Or6d13, Or6d13b,
Or6d13c, Or6d14, Or6d15, Or6d15b, Or6e1, Or6f1, Or6f2, Or6k2, Or6k4, Or6k6, Or6n1, Or6n2, Or6p1, Or6s1, Or6x1, Or6y1, Or6z1, Or6z3, Or6z5, Or6z7, Or7a35, Or7a36, Or7a37, Or7a38, Or7a38b,
Or7a38c, Or7a38d, Or7a38e, Or7a39, Or7a41, Or7a44, Or7c19, Or7c70, Or7d10, Or7d11c, Or7d12, Or7d9, Or7e166, Or7e169, Or7e169c, Or7e171, Or7e171b, Or7e171d, Or7e173, Or7e173b, Or7e173d, Or7e174, Or7e176, Or7e176b, Or7e177,
Or7e178, Or7g12, Or7g16, Or7g17, Or7g18, Or7g20, Or7g21, Or7g22, Or7g23, Or7g23b, Or7g23c, Or7g23e, Or7g24, Or7g25, Or7g25c, Or7g26, Or7g26b, Or7g29, Or7g30, Or7g31, Or7g32, Or7g33, Or7g33c, Or7g34, Or7g34b,
Or7g35, Or7g41, Or7g89, Or7h7, Or7h7b, Or7h8, Or7r1, Or8a1, Or8a1b, Or8b1, Or8b101, Or8b101b, Or8b101c, Or8b101d, Or8b12, Or8b12c, Or8b12d, Or8b1b, Or8b1c, Or8b1d, Or8b3, Or8b35, Or8b37, Or8b39, Or8b3c,
Or8b4, Or8b42, Or8b43, Or8b43b, Or8b44, Or8b44b, Or8b45, Or8b46, Or8b46b, Or8b46c, Or8b46d, Or8b47, Or8b49, Or8b50, Or8b51, Or8b51b, Or8b52, Or8b53, Or8b53b, Or8b54b, Or8b54c, Or8b55, Or8b56, Or8b56g, Or8b57,
Or8b59, Or8b8, Or8b9, Or8c10, Or8c10b, Or8c11, Or8c13, Or8c15b, Or8c16, Or8c16c, Or8c17, Or8c18, Or8c19, Or8c20, Or8c9, Or8d4, Or8d6, Or8g17d, Or8g18c, Or8g18e, Or8g2, Or8g20, Or8g20b, Or8g20e, Or8g21,
Or8g23, Or8g24, Or8g26, Or8g26c, Or8g28, Or8g2c, Or8g30, Or8g34, Or8g34b, Or8g35, Or8g35b, Or8g36b, Or8g36c, Or8g37, Or8g37b, Or8g37c, Or8g4, Or8g50, Or8g50b, Or8g51, Or8g52, Or8g52b, Or8h10, Or8h10b, Or8h10c,
Or8h11, Or8h6, Or8h7, Or8h7b, Or8h9, Or8i2, Or8j3, Or8j3b, Or8k1, Or8k16, Or8k16b, Or8k20, Or8k22, Or8k23, Or8k24, Or8k25, Or8k27, Or8k3, Or8k30b, Or8k31, Or8k32, Or8k33, Or8k39, Or8k40, Or8s10,
Or8s16, Or8s2, Or8s5, Or8s8, Or8u10, Or8u3, Or8u8, Or8u9, Or8w1, Or8w1b, Or9a2, Or9a4, Or9e1, Or9e1b, Or9g10, Or9g19, Or9g20, Or9g3, Or9g4, Or9g4b, Or9i13, Or9i14, Or9i16, Or9i1b, Or9i2,
Or9k2, Or9m1b, Or9m1l1, Or9q1, Or9q2, Or9r3, Or9r3b, Or9r3c, Or9s13, Or9s14, Or9s14b, Or9s15, Or9s18, Or9s23, Or9s23b, Or9s27, Ormdl1, Ormdl2, Ormdl3, Osmr, Ostc, Ostcl1, Otof, Otop2, Otop3,
Oxa1l, Oxgr1, Oxtr, P2rx1, P2rx2, P2rx3, P2rx5, P2rx6, P2ry1, P2ry10, P2ry10b, P2ry13, P2ry14, P2ry2, P2ry4, P2ry6, Pacsin1, Palm, Palm3, Palmd, Pals2, Pam, Paqr3, Paqr4, Paqr5,
Paqr6, Paqr7, Paqr8, Paqr9, Parl, Pcdh1, Pcdh10, Pcdh11x, Pcdh12, Pcdh15, Pcdh17, Pcdh18, Pcdh19, Pcdh20, Pcdh7, Pcdh8, Pcdh9, Pcdhb1, Pcdhb10, Pcdhb12, Pcdhb15, Pcdhb17, Pcdhb2, Pcdhb22, Pcdhb3,
Pcdhb4, Pcdhb8, Pcdhb9, Pcdhga1, Pcdhga10, Pcdhga11, Pcdhga12, Pcdhga2, Pcdhga3, Pcdhga5, Pcdhga7, Pcdhga8, Pcdhga9, Pcdhgb7, Pcdhgb8, Pcdhgc3, Pcdhgc5, Pcmtd1, Pcnx1, Pcnx2, Pcnx3, Pcnx4, Pdcd1, Pde6b, Pdgfa,
Pdgfb, Pdgfc, Pdgfd, Pdzk1, Pebp1, Peds1, Perp, Pet100, Pex13, Pex5l, Pgap6, Pgf, Pgr15l, Phb1, Phb1l1, Phb1l2, Phb2, Phex, Phlda2, Phlda3, Phlpp2, Phtf2, Piezo1, Piezo2, Pigc,
Pigg, Pigh, Pigm, Pign, Pigp, Pigq, Pigu, Pigw, Pik3r4, Pilra, Pilral1, Pilrb-ps6, Pilrb1, Pilrb1l1, Pilrb1l2, Pilrb1l3, Pilrb1l4, Pilrb2, Pilrb2l1, Pilrb2l2, Pilrb2l3, Pilrb2l4, Pilrb2l5, Pilrb2l7, Pilrb2l9,
Pirt, Pkhd1l1, Pkn2, Pla2g4b, Pla2g4d, Pla2g4e, Pla2g4f, Plaat1, Plekha4, Plekha7, Plp1, Plp2, Plp2l1, Plpp4, Plppr2, Plppr3, Plscr2, Plxdc1, Plxdc2, Plxnc1, Pmis2, Pnpla7, Podxl, Podxl2, Pofut3,
Pofut4, Pomt1, Pomt2, Pon2, Potec, Ppm1g, Ppm1l, Ppp1r14bl1, Ppp1r3a, Ppp2r2b, Prkd3, Prlhr, Prlr, Prnd, Procr, Prokr1, Prokr2, Prom1, Prom2, Prrt1, Prrt3, Prrt4, Prss12, Prss32, Prss46,
Prtg, Ptafr, Ptch1, Ptch2, Ptchd1, Ptcra, Ptgdr, Ptgdr2, Ptgdrl1, Ptger1, Ptger2, Ptger3, Ptger4, Ptgfr, Ptgir, Pth1r, Pth2r, Ptk6, Ptpn3, Ptprb, Ptprd, Ptprf, Ptprg, Ptprk, Ptprm,
Ptprn, Ptpro, Ptprt, Ptpru, Ptprv, Pttg1ip2, Pxmp2, Qrfpr, Qrfprl, Rab30, Rab32, Rab40b, Rab42, Rala, Ralb, Ramp1, Ramp2, Rap1a, Rap1b, Rapgef3, Rapgef4, Rdh8, Reep2, Rer1, Ret,
Rfng, Rft1, RGD1309362, RGD1559575, RGD2301395, Rgr, Rgs14, Rgs20, Rgs3, Rgs9, Rgs9bp, Rgsl2h, Rhbdd1, Rhbdd2, Rhbdd3, Rhbdf1, Rhbdf2, Rhbdl1, Rhbdl2, Rhbdl3, Rhcg, Rheb, Rhebl1, Rilpl1, Rilpl2,
Rims1, Rims2, Rims3, Rims4, Rin1, Ripk4, Rit1, Rit2, Rmdn2, Rnf121, Rnf122, Rnf128, Rnf130, Rnf141, Rnf144a, Rnf145, Rnf149, Rnf150, Rnf185, Rnf19a, Rnf19b, Rnf215, Rnf217, Rnft2, Robo2,
Robo3, Robo4, Rom1, Romo1, Rpn1, Rpn2, Rprm, Rprml, Rras, Rras2, Rrh, RT1-A, RT1-A1, RT1-A2, RT1-A3, RT1-B, RT1-Ba, RT1-CE1, RT1-CE10, RT1-CE11, RT1-CE12, RT1-CE13, RT1-CE14, RT1-CE15, RT1-CE16,
RT1-CE2, RT1-CE3, RT1-CE4, RT1-CE5, RT1-Cl, RT1-Da, RT1-Db1, RT1-Db2, RT1-DMa, RT1-DMb, RT1-DOa, RT1-DOb, RT1-Ha, RT1-L3, RT1-M1-2, RT1-M1-4, RT1-M1-5, RT1-M2, RT1-M3-1, RT1-M4, RT1-M5, RT1-M6-1, RT1-M6-2, RT1-N1, RT1-N2,
RT1-N3, RT1-O1, RT1-O1l1, RT1-S2, RT1-S3, RT1-T18, RT1-T24-1, RT1-T24-3, RT1-T24-4, Rtl1, Rtp1, Rtp2, Rtp3, Rtp4, Rusf1, Rxfp1, Rxfp2, Rxfp3, Ryr3, S1pr1, S1pr2, S1pr3, S1pr4, S1pr5, Samd8,
Scamp3, Scamp4, Scara5, Scarb2, Scarf2, Scart1, Scd3, Scel, Scfd2, Scn10a, Scn11a, Scn2b, Scn4a, Scn4b, Scn7a, Scn9a, Scrib, Sctr, Sdc1, Sdc2, Sdc4, Sdha, Sdhc, Sdhd, Sec1,
Sec11a, Sec11c, Sec22b, Sec61a2, Sec61gl2, Sec61gl4, Sec61gl5, Sel1l2, Sele, Selenoi, Sell, Sema5b, Serac1, Serinc2, Serinc3, Serp1, Serp2, Sft2d1, Sft2d2, Sft2d3, Sfxn1, Sfxn2, Sfxn3, Sfxn4, Sfxn5,
Sgca, Sgcb, Sgcd, Sgce, Sgcg, Sgcz, Sh2b1, Sh2b2, Shisa2, Shisa3, Shisa4, Shisa6, Shisa7, Shisa8, Shisal1, Shisal2a, Shisal2b, Sidt1, Sidt2, Siglec1, Siglece, Siglecf, Siglecg, Siglech, Siglecl1,
Sirpa, Skint1, Skint10, Skint2, Skint8, Slamf1, Slamf6, Slamf7, Slamf8, Slamf9, Slc10a2, Slc10a3, Slc10a4, Slc10a5, Slc10a6, Slc11a1, Slc11a2, Slc12a1, Slc12a2, Slc12a3, Slc12a6, Slc12a7, Slc12a8, Slc12a9, Slc13a1,
Slc13a2, Slc13a4, Slc13a5, Slc14a1, Slc14a2, Slc14a2_v3, Slc15a3, Slc16a1, Slc16a3, Slc16a6, Slc16a7, Slc16a8, Slc17a1, Slc17a9, Slc19a1, Slc19a2, Slc19a3, Slc1a3, Slc1a7, Slc20a1, Slc20a2, Slc22a1, Slc22a13, Slc22a13l1, Slc22a14,
Slc22a15, Slc22a17, Slc22a19, Slc22a2, Slc22a20, Slc22a21, Slc22a22, Slc22a23, Slc22a25, Slc22a28, Slc22a3, Slc22a30, Slc22a4, Slc22a5, Slc22a6, Slc22a7, Slc22a8, Slc23a1, Slc23a2, Slc23a3, Slc23a4, Slc24a1, Slc24a3, Slc24a5, Slc25a14,
Slc25a17, Slc25a19, Slc25a19l1, Slc25a2, Slc25a23, Slc25a26, Slc25a27, Slc25a28, Slc25a32, Slc25a33, Slc25a35, Slc25a36, Slc25a36l1, Slc25a38, Slc25a43, Slc25a44, Slc25a45, Slc25a48, Slc25a51, Slc25a51l1, Slc25a52, Slc25a53, Slc25a54, Slc25a5l1, Slc26a1,
Slc26a10, Slc26a2, Slc26a5, Slc26a7, Slc26a9, Slc27a1, Slc27a4, Slc28a1, Slc28a3, Slc29a1, Slc29a2, Slc29a3, Slc29a4, Slc2a10, Slc2a2, Slc2a5, Slc2a6, Slc2a7, Slc2a9, Slc30a2, Slc30a3, Slc30a4, Slc30a6, Slc30a7, Slc30a8,
Slc30a9, Slc31a1, Slc33a1, Slc34a1, Slc34a3, Slc35a2, Slc35a3, Slc35a4, Slc35a5, Slc35b3, Slc35c1, Slc35c2, Slc35d1, Slc35d2, Slc35d3, Slc35d4, Slc35e1, Slc35e2b, Slc35e3, Slc35e4, Slc35f1, Slc35f2, Slc35f3, Slc35f4, Slc35f5,
Slc35g1, Slc35g2, Slc36a3, Slc36a4, Slc37a1, Slc37a2, Slc37a3, Slc37a4, Slc38a12, Slc39a1, Slc39a10, Slc39a11, Slc39a2, Slc39a3, Slc39a4, Slc39a5, Slc39a6, Slc39a7, Slc39a8, Slc39a9, Slc3a1, Slc40a1, Slc41a1, Slc41a2, Slc43a3,
Slc45a2, Slc46a1, Slc47a2, Slc4a10, Slc4a11, Slc4a3, Slc4a5, Slc5a1, Slc5a10, Slc5a12, Slc5a1l1, Slc5a2, Slc5a3, Slc5a4, Slc5a4b, Slc5a5, Slc5a6, Slc5a8, Slc5a9, Slc60a1, Slc60a2a, Slc60a2b, Slc61a1, Slc66a2, Slc66a3,
Slc68a1, Slc6a1, Slc6a11, Slc6a12, Slc6a13, Slc6a14, Slc6a16, Slc6a18, Slc6a2, Slc6a20a, Slc6a20b, Slc6a21, Slc6a3, Slc6a4, Slc6a5, Slc6a6, Slc6a7, Slc6a8, Slc6a9, Slc71a1, Slc71a2, Slc75a1, Slc7a1, Slc7a10, Slc7a12,
Slc7a12l1, Slc7a13, Slc7a14, Slc7a15, Slc7a3, Slc7a3l1, Slc7a4, Slc7a6, Slc7a7, Slc7a8, Slc7a9, Slc8a2, Slc8a3, Slc9a2, Slc9a3, Slc9a4, Slc9a5, Slc9a6, Slc9a8, Slc9a9, Slc9b1, Slc9b2, Slc9c1, Slc9c2, Slc9d1,
Slco1a5, Slco1a6, Slco1a8, Slco1b2, Slco1c1, Slco2a1, Slco2b1, Slco3a1, Slco4a1, Slco4c1, Slco5a1, Slco6b1, Slco6c1, Slco6d1, Slit2, Slitrk1, Slitrk2, Slitrk3, Slitrk4, Slitrk5, Slitrk6, Sln, Smco2, Smco4, Smim12,
Smim13, Smim15, Smim18, Smim19, Smim20, Smim22, Smim24, Smim3, Smim41, Smim5, Smim7, Smim8, Smo, Smpd2, Smpd4, Snap91, Snph, Snx15, Snx29, Sorcs3, Spa17, Spag4, Spata31d1, Spata31d1c, Spata31d3,
Spata31f1, Spata31f3, Spcs1, Spcs2, Spcs3, Spem1, Spem2, Spem3, Spg7, Spn, Sppl2c, Spred1, Spred2, Spred3, Spry1, Spry3, Spry4, Sptlc3, Srd5a1, Srd5a2, Ssc4d, Ssc5d, Sspn, Ssr2, Ssr3,
Ssr4, Sstr3, Sstr4, Sstr5, St14, St7, St7l, Stab1, Stard3, Stard3nl, Stk16, Stk24, Stmn2, Stom, Stoml1, Stoml2, Stoml3, Ston1, Ston2, Strn3, Strn4, Stt3b, Stum, Stx11, Stx12,
Stx17, Stx18, Stx19, Stx2, Stx5, Stx7, Stx8, Stxbp1, Stxbp3, Styk1, Sucnr1, Sun3, Surf1, Surf4, Susd1, Susd2, Susd4, Susd6, Sv2a, Sv2b, Sv2c, Svop, Svopl, Sybu, Syndig1,
Syne2, Syne3, Syne4, Syngr1, Syngr3, Syngr4, Synpr, Sypl2, Syt1, Syt10, Syt11, Syt13, Syt17, Syt2, Syt3, Syt5, Syt7, Syt8, Syt9, Sytl4, Sytl5, Taar1, Taar2, Taar3, Taar4,
Taar5, Taar6, Taar7a, Taar7b, Taar7c, Taar7d, Taar7e, Taar7g, Taar7h, Taar8a, Taar8b, Taar8c, Taar9, Tacr1, Tacr2, Tacr3, Tapbp, Tapt1, Tas2r13, Tbc1d9b, Tbxa2r, Tcam1, Tcirg1, Tcp11, Tcta,
Tctn2, Tecpr1, Tecrl, Tecrl2, Teddm1a, Teddm1b, Teddm3, Telo2, Tenm1, Tenm2, Tenm4, Tesc, Tescl, Tex261, Tex28, Tex29, Tgfbr1, Thbd, Thsd7b, Timd4, Timm50, Tirap, Tjap1, Tlcd1, Tlcd2,
Tlcd3a, Tlcd3b, Tlcd4, Tlcd5, Tlr1, Tlr10, Tlr11, Tlr12, Tlr13, Tlr2, Tlr4, Tlr5, Tlr6, Tm2d1, Tm2d2, Tm2d3, Tm4sf1, Tm6sf1, Tm7sf2, Tm9sf3, Tmbim1, Tmbim4, Tmbim6, Tmbim7, Tmc1,
Tmc2, Tmc3, Tmc4, Tmc5, Tmc6, Tmc7, Tmc8, Tmcc1, Tmcc2, Tmcc3, Tmco1, Tmco4, Tmco5b, Tmed11, Tmed4, Tmed6, Tmeff2, Tmem100, Tmem107, Tmem114, Tmem115, Tmem116, Tmem120a, Tmem120b, Tmem123,
Tmem129, Tmem131l, Tmem134, Tmem140, Tmem144, Tmem145, Tmem14a, Tmem14c, Tmem14cl1, Tmem151b, Tmem156, Tmem158, Tmem161a, Tmem161b, Tmem161bl1, Tmem164, Tmem171, Tmem176a, Tmem176b, Tmem178a, Tmem178b, Tmem179, Tmem179b, Tmem181, Tmem182,
Tmem183a, Tmem184a, Tmem196, Tmem198, Tmem198b, Tmem200a, Tmem200b, Tmem200c, Tmem202, Tmem205, Tmem216, Tmem218, Tmem219, Tmem229a, Tmem229b, Tmem230, Tmem232, Tmem233, Tmem234, Tmem235, Tmem237, Tmem248, Tmem25, Tmem252, Tmem254,
Tmem255a, Tmem255b, Tmem256, Tmem258b, Tmem258l2, Tmem258l3, Tmem258l5, Tmem263, Tmem265, Tmem266, Tmem267, Tmem278, Tmem30c, Tmem33, Tmem35b, Tmem37, Tmem38a, Tmem38b, Tmem41a, Tmem45a, Tmem45a2, Tmem47, Tmem50a, Tmem50b, Tmem54,
Tmem63a, Tmem63b, Tmem63c, Tmem65, Tmem79, Tmem80, Tmem87a, Tmem87b, Tmem88, Tmem8b, Tmem9, Tmem91, Tmem94, Tmem98, Tmem9b, Tmprss11a, Tmprss11b, Tmprss11c, Tmprss11e, Tmprss11f, Tmprss13, Tmprss15, Tmprss2, Tmprss3, Tmprss4,
Tmprss5, Tmtc1, Tmtc2, Tmtc3, Tmtc4, Tmub2, Tnf, Tnfrsf10b, Tnfrsf12a, Tnfrsf13b, Tnfrsf14, Tnfrsf19, Tnfrsf22, Tnfrsf26, Tnfrsf4, Tnfsf10, Tnfsf11, Tnfsf12, Tnfsf13, Tnfsf13b, Tnfsf14, Tnfsf15, Tnfsf18, Tnfsf4, Tnfsf8,
Tnfsf9, Tnmd, Tor4a, Tp53i11, Tpcn2, Tpo, Tpra1, Tpte2, Trabd2b, Traf3, Tram1, Tram1l1, Tram2, Trarg1, Trdn, Trhde, Trhr, Tril, Trpa1, Trpc1, Trpc2, Trpc3, Trpc4, Trpc5, Trpc7,
Trpm1, Trpm2, Trpm3, Trpm5, Trpm6, Trpm7, Trpv2, Trpv4, Trpv5, Trpv6, Tshr, Tspan10, Tspan11, Tspan12, Tspan13, Tspan14, Tspan15, Tspan17, Tspan18, Tspan2, Tspan3, Tspan31, Tspan32, Tspan33, Tspan4,
Tspan5, Tspan6, Tspan7, Tspan8, Tspo2, Ttyh2, Ttyh3, Tvp23a, Tvp23b, Tyk2, Tyr, Ube2v1, Ube2v1l1, Ugt1a9, Ugt2a3, Ugt2b34, Ugt2b34l1, Ugt3a1, Ugt8, Unc13c, Unc13d, Unc5a, Unc5b, Unc5c, Unc5d,
Unc93a, Upk1b, Uqcr10, Uqcrfs1, Usp32, Ust, Uts2r, Vamp1, Vamp3, Vamp4, Vamp5, Vamp9, Vangl1, Vangl2, Vasn, Vcam1, Vegfa, Vegfb, Vegfc, Vegfd, Vipr1, Vipr2, Vmn2r116l-ps13, Vom1r1, Vom1r10,
Vom1r100, Vom1r101, Vom1r102, Vom1r103, Vom1r104, Vom1r106, Vom1r107, Vom1r108, Vom1r11, Vom1r110, Vom1r112, Vom1r113, Vom1r114, Vom1r13, Vom1r15, Vom1r16, Vom1r17, Vom1r2-ps1, Vom1r20, Vom1r21, Vom1r22, Vom1r23, Vom1r27, Vom1r29, Vom1r30,
Vom1r31, Vom1r32, Vom1r34, Vom1r34l1, Vom1r35, Vom1r36, Vom1r37, Vom1r38, Vom1r39, Vom1r4, Vom1r40, Vom1r41, Vom1r43, Vom1r44, Vom1r45, Vom1r47, Vom1r49, Vom1r50, Vom1r55, Vom1r57, Vom1r58, Vom1r6, Vom1r60, Vom1r61, Vom1r62,
Vom1r66, Vom1r67, Vom1r68, Vom1r69, Vom1r7, Vom1r70, Vom1r71, Vom1r72, Vom1r73, Vom1r74, Vom1r75, Vom1r76, Vom1r77, Vom1r78, Vom1r79, Vom1r8, Vom1r81, Vom1r82, Vom1r84, Vom1r85, Vom1r87, Vom1r88, Vom1r89, Vom1r9, Vom1r90,
Vom1r92, Vom1r93, Vom1r94, Vom1r95, Vom1r96, Vom1r97, Vom1r98, Vom1r99, Vom2r1, Vom2r10, Vom2r11, Vom2r12, Vom2r13, Vom2r15, Vom2r16, Vom2r17, Vom2r18, Vom2r19, Vom2r19l1, Vom2r2, Vom2r23, Vom2r24, Vom2r25, Vom2r26, Vom2r27,
Vom2r28, Vom2r29, Vom2r3, Vom2r30, Vom2r31, Vom2r32, Vom2r33, Vom2r34, Vom2r35, Vom2r36, Vom2r37, Vom2r38, Vom2r4, Vom2r40, Vom2r42, Vom2r43, Vom2r44, Vom2r45, Vom2r46, Vom2r47, Vom2r48, Vom2r49, Vom2r5, Vom2r50, Vom2r51,
Vom2r52, Vom2r53, Vom2r54, Vom2r55, Vom2r56, Vom2r57, Vom2r58, Vom2r59, Vom2r6, Vom2r60, Vom2r61, Vom2r62, Vom2r63, Vom2r64, Vom2r65, Vom2r66, Vom2r67, Vom2r68, Vom2r69, Vom2r7, Vom2r70, Vom2r71, Vom2r72, Vom2r73, Vom2r75,
Vom2r76, Vom2r77, Vom2r78, Vom2r79, Vom2r7l1, Vom2r8, Vom2r80, Vom2r9, Vps29, Vps35, Vps35l, Vps36, Vsig1, Vsig2, Vsir, Vti1a, Wbp1l, Wdr83os, Xcr1, Xk, Xkr4, Xkr6, Xkr7, Xkr8, Xkrx,
Xndc1n, Xpr1, Xylt1, Xylt2, Yipf1, Yipf2, Yipf4, Yipf4l1, Yipf5, Yipf6, Yipf7, Ykt6, Yme1l1, Zan, Zdhhc1, Zdhhc11, Zdhhc14, Zdhhc16, Zdhhc19, Zdhhc20, Zdhhc21, Zdhhc24, Zdhhc25, Zdhhc5, Zdhhc6,
Zdhhc8, Zfp691

Genes annotated directly: located in, IEA; ISO (515):
Mme, Mitd1, Il1r1, Fibcd1, Fxyd5, Scarb1, Reep1, Slc25a31, Itch, Kcnma1, Met, Izumo1, Or5an1, Tpcn1, Arfgef2, Syne1, Dag1, Lat, Slc26a6, Slc1a6, Cltc, Mmel1, Slc35b2, Soat2, Unc5cl,
Atp7b, Egfr, Gabbr1, Pik3r1, Nkain4, Epb42, Pnpla6, Mep1b, Arrdc5, Slc13a3, Rab11a, Cxcr2, Scd4, Emc6, Crnn, Spast, Syt15, Scn3a, Elmo2, Hcn3, Rdh10, Pcdha11, Mfn1, L2hgdh, Mtmr4,
Chrm2, Prss21, Drd1, Fkbp15, Cckar, Slc22a16, Gpr158, Pstpip2, Hvcn1, Asic2, Tbc1d13, Snapin, Rab38, Slc9a1, Axin1, Lrig2, Acp3, Psen2, Scn1a, Dmtn, Calm2, Ankh, Sri, Gp1ba, Wdfy3,
Sec61a1, Cd81, Chrna7, Sptbn1, Cd53, Stmn1, Cckbr, Snx4, Abcc5, Tsc2, Slc4a1, Tnk1, Trpv3, Pnkd, Cpeb1, Dynll1, Adrb1, Pcdha3, Npy4r, Zap70, Slc24a2, Slco1a4, Pla2g15, Pcdha12, Insr,
Mdh2, Aph1a, Trpm8, Grin3a, Pcdha5, Mapk8ip1, Ero1b, Scn2a, Adora2a, Gria3, Sptbn4, Cpox, Atp6v1h, Tgfbrap1, Kcnd2, Pcdha10, Adra1a, Mgst2, Vti1b, Dock4, Grik1, Prkcb, Fbxl2, Amn, Vldlr,
Bbs9, Cacna1f, Cnga1, Rap2a, Lrp5, Clstn1, Pcdha8, Glrb, Slc39a14, Lemd3, Emc7, Sytl3, Aqp1, Fibp, Prrt2, Nkain3, Nras, Mxd3, Xbp1, Drd4, LOC134486712, Ptk7, Lamp2, Spta1, Has1,
Kras, Slc10a1, B9d2, Pkd1, Popdc3, Otop1, Adra1b, Sstr1, Adtrp, Ank1, Cacna1h, Grid2, Arl6ip1, Kcnd3, Tnfrsf1b, Art5, Vps52, Slc2a4, Asph, Snx33, Gfap, Dnaja1, Kcne5, Slc4a7, Atp11b,
Scamp2, Pink1, Slc39a12, Scamp5, Pde4a, Osbp, Pcdha2, Slc35a1, Add3, Pip5kl1, Rps6kc1, Sun1, Ppp1r3f, Plxna1, Slc7a2, Abcc4, Ryr1, Dnaja4, Il3ra, Apmap, Lrsam1, Atp10b, Lbr, Map3k13, Pcdha1,
Crhr1, Aqp2, Zmpste24, Gde1, Ntsr2, Ghr, Ptdss2, Jph2, Kcnj6, Npy5r, Sorcs1, Aplp1, Sec61g, Vamp8, Osbp2, Grin2b, Mgat4d, Arsa, Kcne2, Hspd1, Stx16, Calm3, Rhbg, Adcy7, Atp8a2,
Cntnap2, Naalad2, Btnl2, Chrm4, Clca1, Slc4a9, Adcy9, Atp6v1b1, Lrp10, Vsnl1, Rac2, Igf2r, Kel, Plch1, Igsf1, Slc15a2, Scnn1a, Adcy1, Meak7, Sstr2, Upk1a, Stx3, Inpp5k, Mip, Fkbp10,
Magi1, Tspan1, Appl2, Pcdha4, Rap2b, Htr4, Atp6v0b, Mgst3, Abcc2, Rab11fip3, Slc26a11, Flot2, Tfcp2l1, Dgcr2, Kitlg, Vps53, Mfsd8, Slc38a1, Atp2b4, Ric1, Tom1, Pcdhac2, Acer3, Sec61b, Crk,
Slc1a2, C1qbp, Shank1, Ubqln2, Gria2, Cnp, Igf1r, Ifi35, Rgp1, Slc17a7, Synm, Pex19, Ric3, Selp, Slmap, Htra2, Ank2, Pcdha13, Arf6, Mctp2, Lmtk2, Rgs17, Slc15a1, Slc4a2, Jakmip1,
Slc9a7, Gpat4, Cysltr2, Tgfbr2, Jag2, Irak1, Slc30a5, Ltb4r2, Mpp1, Cngb1, Ubxn6, Ghrhr, Rabac1, Npc1, Tor1a, Cxcl16, Orai2, Pvr, Slc25a24, Pcdha6, Sppl3, Sppl2a, Nus1, Ncdn, Pik3r6,
Popdc2, Abcb1a, Atp6ap2, Rgs19, Cd36l1, Scimp, Abcg5, Bbs4, Soat1, Atxn2l, Rap1gap, Eno2, Tenm3, Slc39a13, Chrna1, Nmur2, Arfrp1, Nmur1, Itgav, Trpm4, Itgam, Or2c1, Ccdc88b, Bcl2l1, Ephx3,
Rap2c, Pnpla3, Abca4, Slc2a1, Pcdhac1, RT1-Bb, Adam17, Sypl1, Lyve1, Ankfy1, Faim2, Ank3, Ryr2, Gria1, Gigyf2, Slc24a4, Pllp, Rapsn, Sprn, Tmigd3, Pcdha9, P2rx7, Borcs5, Tacstd2, Ric8a,
Hexb, Mcoln1, Dpm1, Slc26a4, Fxyd2, Dgat2, Lrrc4c, Unc13b, Cd34, Grik2, Eprs1, Aig1, Spry2, Lsm4, Il18r1, Ttc8, Calm1, Prnp, Grik4, C2cd2l, Snf8, Cav3, Snx2, Mctp1, Hcn2,
Herpud1, Cln3, Anxa13, Bfar, Ksr1, Armc5, Grin1, Cd36, Sema4b, Abcb11, Antxr2, Rab24, Trem2, Sec63, Stx6, Mcub, Ubiad1, Scnn1b, Atp5f1a, Atp8b3, Adam24, Ephb1, Art1, Igsf8, Gal3st2,
Pcdha7, Cacna1c, Cobl, Agk, Atp6v1d, Gal3st4, Inpp5a, Foxo3, Pik3ap1, Bace1, Flot1, Mep1a, Adrb3, Bin1, Slc31a2, Ltk, Cerk, Gpd1l, Slc2a12, Hps4, Slc8a1, Slc38a3, Celsr1, Slc4a8, Lama1,
Nfam1, Snx1, Srebf1, Grin2a, Prkca, Atg5, Astn2, Vamp7, Laptm4a, Calr, Trpc6, Tfrc, Atp8b5, Pmp22, Marchf6, Tspan9, Lrp1, Slc51a, Syngap1, Hpn, Scn8a, Slc1a5, Nradd, Slc7a11, Tmem258,
Snap47, Ptpn4, Cd74, Stk39, Ccnb1, Stx4, Hccs, Oprd1, Neo1, Jag1, Scnn1g, Syp, Grm7, Adrb2, Chrna4, Lst1, Rhd, Bcl2l11, Lpcat1, Cdh1, Bcl2, Hrh4, Slc1a4, Birc6, Emc4,
Hm13, Tmem17, Slc26a8, Cplx3, Elfn1, Abcb4, Grik5, Plek2, Aph1b, Cd46, Slc34a2, Kiss1r, Oprm1, Stt3a, Cklf

Genes annotated directly: located in, ISS; IEA; ISO (68):
- Rab5a (RAB5A, member RAS oncogene family)
- Ruvbl1 (RuvB-like AAA ATPase 1)
- Slc44a4 (solute carrier family 44, member 4)
- Prkci (protein kinase C, iota)
- Vdac3 (voltage-dependent anion channel 3)
- Rgs6 (regulator of G-protein signaling 6)
- Dpep2 (dipeptidase 2)
- Lrrc8a (leucine rich repeat containing 8 VRAC subunit A)
- Ppm1a (protein phosphatase, Mg2+/Mn2+ dependent, 1A)
- Alox12 (arachidonate 12-lipoxygenase, 12S type)
- Entpd1 (ectonucleoside triphosphate diphosphohydrolase 1)
- Sigmar1 (sigma non-opioid intracellular receptor 1)
- Svip (small VCP interacting protein)
- Ehd2 (EH-domain containing 2)
- Snca (synuclein alpha)
- Adcy5 (adenylate cyclase 5)
- Ncf1 (neutrophil cytosolic factor 1)
- Rgs16 (regulator of G-protein signaling 16)
- Cybrd1 (cytochrome b reductase 1)
- Usp2 (ubiquitin specific peptidase 2)
- Cib1 (calcium and integrin binding 1)
- Mcl1 (MCL1 apoptosis regulator, BCL2 family member)
- Map2k1 (mitogen activated protein kinase kinase 1)
- Ren (renin)
- Pofut1 (protein O-fucosyltransferase 1)
- Chp1 (calcineurin-like EF-hand protein 1)
- Nmt1 (N-myristoyltransferase 1)
- Svep1 (sushi, von Willebrand factor type A, EGF and pentraxin domain containing 1)
- Gdpd1 (glycerophosphodiester phosphodiesterase domain containing 1)
- Ggt5 (gamma-glutamyltransferase 5)
- Stambp (Stam binding protein)
- Rgs7 (regulator of G-protein signaling 7)
- Appbp2 (amyloid beta precursor protein binding protein 2)
- Tab2 (TGF-beta activated kinase 1/MAP3K7 binding protein 2)
- Defb1 (defensin beta 1)
- Dpep3 (dipeptidase 3)
- Rgs5 (regulator of G-protein signaling 5)
- Bcar3 (BCAR3 adaptor protein, NSP family member)
- Akirin2 (akirin 2)
- Rab5al1 (Rab5a, member RAS oncogene family-like 1)
- Mmgt1 (membrane magnesium transporter 1)
- Glmp (glycosylated lysosomal membrane protein)
- Naaa (N-acylethanolamine acid amidase)
- Dab2ip (DAB2 interacting protein)
- Mpp2 (MAGUK p55 scaffold protein 2)
- Olfm2 (olfactomedin 2)
- Slc25a4 (solute carrier family 25 member 4)
- Hmgcll1 (3-hydroxy-3-methylglutaryl-CoA lyase like 1)
- Khdrbs1 (KH RNA binding domain containing, signal transduction associated 1)
- Vdac2 (voltage-dependent anion channel 2)
- Rnf112 (ring finger protein 112)
- Ppm1b (protein phosphatase, Mg2+/Mn2+ dependent, 1B)
- Pak2 (p21 (RAC1) activated kinase 2)
- Psenen (presenilin enhancer gamma secretase subunit)
- Map2k2 (mitogen activated protein kinase kinase 2)
- Gipc1 (GIPC PDZ domain containing family, member 1)
- Plpp2 (phospholipid phosphatase 2)
- Gnb5 (G protein subunit beta 5)
- Sag (S-antigen visual arrestin)
- Bok (BCL2 family apoptosis regulator BOK)
- Plpp3 (phospholipid phosphatase 3)
- Alox15b (arachidonate 15-lipoxygenase, type B)
- Sigirr (single Ig and TIR domain containing)
- Ccdc91 (coiled-coil domain containing 91)
- Pde3a (phosphodiesterase 3A)
- Rab1a (RAB1A, member RAS oncogene family)
- Slc25a5 (solute carrier family 25 member 5)
- Pde3b (phosphodiesterase 3B)

Genes annotated directly: located in, ISO (244):
A4galt, Ache, Acy3, Ada, Adam22, Adcy10, Add1, Add2, Aip, Amot, Ankra2, Anxa3, Ap1g2, Ap3s1, Apba1, Apbb3, Appl1, Arhgap32, Arl6, Armh4, Asah2, Atf2, Atf6, Atg12, Atp5f1b,
Atp6ap1, Atp6v0a1, Atp6v0d1, Atp6v0d2, Atp6v1a, Aven, B4galt7, B9d1, Bacc1, Bag6, Bbs7, Bcar1, Bcl2l10, Bcl2l13, Bicd1, Bid, Blnk, C1qtnf5, Ca4, Cacnb3, Cald1, Canx, Capn1, Capns1, Capza1,
Capza2, Capza3, Capzb, Cask, Cav1, Cav2, Ccdc88a, Ccnb2, Ccnyl1, Cd300a, Cd38, Cdc42ep2, Ceacam1, Chmp4b, Clmb, Cln5, Clns1a, Clu, Cmah, Cpne1, Cpne6, Creb3, Creb3l3, Csf1r, Ctnnd1,
Ctss, Cubn, Cyb5a, Cyb5r2, Cys1, Dbn1, Defb15, Defb34, Derl1, Dip2a, Dpp10, Dpp6, Dynlt2, Ece1, Eif2b1, Emc1, Eno1, Eno3, Entpd8, Epb41, Etfdh, F7, F9, Fap, Fcgr2b,
Fkbp1a, Fkbp1b, Folh1, Gaa, Gapdh, Gas1, Gas2, Gdpd5, Gja1, Gli2, Gnaq, Gnas, Golga5, Gpnmb, Grb2, Grhl2, Grk2, Hexa, Higd1a, Hk1, Homer1, Hsd17b8, Il15ra, Il1rl1, Inpp5d,
Itgb1, Itgb2, Kirrel3, Krt1, L1cam, Lax1, Ldlrad3, Limk1, Lin7a, Lnpep, Lpcat2, Lrp1b, Lrp2, Lrp6, Lynx1, Lypd1, Map1lc3b, Mapt, Marcks, Mast1, Mcemp1, Mcf2l, Mgat5, Mia3, Mims2,
Mks1, Mogat1, Mtmr7, Mtor, Musk, Myo1c, Ncf2, Ncf4, Nectin2, Nedd4, Nherf4, Nipsnap1, Nme4, Nmi, Nmt2, Nr0b1, Nr3c1, Nt5e, Nup153, Ogt, Pde4b, Pde4d, Pecam1, Peli2, Pex5,
Phldb2, Pik3cg, Pik3r5, Plekha2, Ppp1r15a, Ppp2r5c, Prcd, Prkcd, Prkce, Psd3, Ptpra, Rab6a, Rapgef2, Rarres1, Rasgrp4, Rc3h2, Rnasek, Ror1, Rpl29, Rpl7a, Ryk, Samm50, Sash1, Sec62, Sectm1a,
Serpina5, Sgpp1, Shh, Sirt3, Slc44a1, Slc51b, Sorbs1, Sord, Sphk2, Sptan1, Sptb, Srebf2, Srpra, Srprb, Steap4, Stk26, Syap1, Sytl1, Sytl2, Tctn1, Tf, Tgm1, Tjp1, Tmem108, Tmem231,
Tmem260, Tmod1, Tmt1a, Tomm22, Tomm40, Tsc1, Uaca, Ubl4a, Ulk1, Vapb, Vps26b, Vps41, Vrk2, Yap1, Yrdc, Zbed3, Zc3hav1, Zfand2b, Zfp106

Genes annotated directly: is active in, IBA (133):
Aadacl4, Aadacl4fm2, Aadacl4fm3, Acsl1, Acsl5, Actb, Actbl2, Actg1, Actg1l1, Agap2, Akap1, Amigo1, Amigo2, Apol2, Apol7a, Apol7bl1, Apol9a-Apol7a, Apold1, Arl6ip5, Bag1, Bag5, C3h20orf173, Clic1, Clic4, Comt,
Cptp, Cyb5d2, Dgkq, Dhcr24, Dnm1l, Elapor2, ENSRNOG00000064148, ENSRNOG00000065235, Eppk1, Fads1, Fads2, Fads2b, Fads3, Fads6, Fkbp8, Flvcr1, Flvcr2, G6pc3, Gltp, Gltpd2, Golt1a, Hid1, Ildr2, Inpp4a, Inpp4b,
Itprip, Itpripl1, Lgsn, LOC102552318, LOC120100841, Lpcat3, Lrba, Mboat1, Mboat2, Mtm1, Mtmr1, Mtmr11, Mtmr12, Myh11, Myo15a, Myo19, Myo5b, Myo5c, Myo7b, Nbeal1, Nbeal2, Nenf, Neu1, Neu2, Neu3,
Oas1a, Oas1b, Oas1d, Oas1h, Oas1i, Oas2, Oas3, Oasl, Oasl2, Ocrl, Osbpl10, Osbpl8, Osbpl9, Parp16, Parp6, Parp8, Pcsk1, Pcsk6, Pear1, Pfkl, Pfkm, Pfkp, Pgrmc1, Pi4kb, Pik3c3,
Plpp6, Porcn, Ppl, Ppp1r21, Ptgfrn, Rab10, Rabif, Sbf1, Sgtb, Sh3gl1, Sh3gl3, Sh3glb2, Slc38a7, Slc44a2, Slc45a4, Slc49a4, Spaca4, Spns1, Spns2, St3gal1, St3gal2, Stimate, Synj2, Tmem132a, Tmem177,
Tmem39b, Tmem68, Tor1aip2, Ttc9, Upk3b, Upk3bl1, Vmp1, Vstm2a

Genes annotated directly: is active in, ISO (13):
- Fam168b (family with sequence similarity 168, member B)
- Fth1 (ferritin heavy chain 1)
- Cxcl11 (C-X-C motif chemokine ligand 11)
- Cxcl12 (C-X-C motif chemokine ligand 12)
- Akt1 (AKT serine/threonine kinase 1)
- Gsdmd (gasdermin D)
- Ccl2 (C-C motif chemokine ligand 2)
- Ccl5 (C-C motif chemokine ligand 5)
- Prickle1 (prickle planar cell polarity protein 1)
- Atat1 (alpha tubulin acetyltransferase 1)
- Septin7 (septin 7)
- Gsdma (gasdermin A)
- Clhc1 (clathrin heavy chain linker domain containing 1)

Genes annotated directly: is active in, IBA | located in, IEA (155):
Aadacl2fm2 Aadacl2fm2l1 Aadacl3 Aadacl4fm1 Aadacl4fm3l1 Abcb8 Abcc12 Atp2a3 Cd101 Clic2 Clptm1l Csprs Disp2 Dlk1 Dnajc22 Duoxa1 Duoxa2 Ergic2 Frrs1 Gpr107 Gpr108 Igsf3 Kcna10 Kcna3 Kcna6
Kcnb2 Kcnf1 Kcng1 Kcng2 Kcng3 Kcng4 Kcnq1 Kcnq3 Kcns1 Kcns2 Kcns3 Kcnu1 Kcnv1 Kcnv2 Lhfpl1 Lhfpl2 Lhfpl6 Lmbrd2 Mtch2 Nbea Nipa2 Nipal1 Nipal2 Nipal4 Olr1585
Or10aa3 Or10j2 Or10j3b Or10k2 Or12d17 Or12d2b Or12d2c Or12j2b Or12j4 Or1r1 Or4e1 Or6k8 Pianp Pkd1l1 Pkd1l2 Pkd1l3 Pkdrej Plekhb2 Plpp5 Plpp7 Praf2 Prrt1b Ptchd3 Ptchd4 Serinc1
Serinc4 Serinc5 Slc15a4 Slc15a5 Slc2a8 Slc30a1 Slc30a10 Slc33a2 Slc35f6 Slc35g3 Slc38a10 Slc38a11 Slc44a3 Slc45a3 Slc46a2 Slc47a1 Slc49a3 Slc50a1 Slc67a2 Slc6a17 Slc8b1 Sorcs2 Sort1 Spns3 Syndig1l
Tas2r102 Tas2r103 Tas2r104 Tas2r105 Tas2r106 Tas2r107 Tas2r108 Tas2r109 Tas2r110 Tas2r113 Tas2r114 Tas2r116 Tas2r117 Tas2r118 Tas2r119 Tas2r120 Tas2r121 Tas2r123 Tas2r124 Tas2r125 Tas2r129 Tas2r130 Tas2r134 Tas2r136 Tas2r137
Tas2r138 Tas2r139 Tas2r140 Tas2r143 Tas2r144 Tas2r7l Tm4sf19 Tm4sf20 Tm4sf4 Tm4sf5 Tm9sf1 Tm9sf2 Tm9sf4 Tmem131 Tmem132b Tmem132c Tmem132d Tmem132e Tmem184b Tmem184c Tmem19 Tmem209 Tmem245 Tmem86a Tom1l1
Tom1l2 Tspo Vstm2b Xkr5 Xkr9

Genes annotated directly: located in, ISS; IEA (28):
Abhd16a, Arf4, Arl1, Dctn2, Dym, G6pd, Ggt6, Ggt7, Gnai2, Gnao1, Grk1, Itgad, Lyn, Mfge8, Mpp7, Ndufaf4, Nol3, Pick1, Prkaca, Prkacb, Psmc1, Rab27a, Rab27b, Rab4a, Rnf182,
Rps8, Tmem106c, Ugt2a1

Genes annotated directly: located in, ISS; ISO (25):
Abhd12, Alox15, Ap5m1, Cdc42, Clec4e, Coro7, Creb3l1, Ctsg, Dgat1, Emc10, Enpp1, Fmo2, Grn, Lipe, Lrrc8d, Madd, Nherf1, Pdgfrb, Plpp1, Pomgnt1, Ripor1, Snap25, Umod, Vdac1, Zfyve27

Genes annotated directly: located in, IEA; ISS; ISO (42):
Abca2, App, Cacna1b, Cacna1d, Cd9, Cdc50a, Cdipt, Cftr, Emc3, F3, Fa2h, Fshr, Gba2, Il11ra1, Kcnj10, Kcnj12, Kcnj16, Kcnj2, Kcnk1, Mlc1, Ncstn, Oprk1, P2ry12, Popdc1, Psen1,
Ramp3, Rhag, Rho, Scamp1, Scn5a, Slc12a5, Slc22a12, Slc26a3, Slc2a3, Slc6a15, Slc7a5, Sppl2b, Sqle, Stx1b, Syt6, Vamp2, Vstm5

Genes annotated directly: located in, IEA; ISS (9):
Kdelr2, Nrp2, Cd244l1, Slc6a19, Kcnj11, Slc12a4, Slc28a2, Kcnmb3, Prph2

Genes annotated directly: is active in, IBA | located in, ISO (18):
Bbs2, Arhgdia, Aldh3a2, Atp6v1f, Gypc, Ralbp1, Pcsk2, Acsl6, Sh3glb1, Sbf2, Dhrs7b, Dst, Zmynd19, Orai3, Aldh3a1, Myo5a, Gopc, Orai1

Genes annotated directly: is active in, IBA | located in, IEA; ISO (40):
Tmem151a Dgke Scarf1 Astn1 Rnf5 Atp2a2 Inpp5b Sack1b Mboat7 Dpagt1 Tap2 Vps51 Arhgdig Atp6v0c Tas2r131 Akap13 mt-Cytb C10h16orf89 Stard10 Kcna5 Tiam2 Cant1 Pkd2l1 G6pc1 Pkd2l2
Sorl1 Or4e2 Nceh1 Snn Ccpg1 Kcna7 Golim4 Tas2r135 Man1b1 Znrf1 Tap1 Slc38a8 Abcb9 Sgta Tas2r126

Genes annotated directly: is active in, IBA | located in, ISS; IEA; ISO (5):
Mtmr3 Clic5 Dnajc5 Stbd1 Mgll

Genes annotated directly: is active in, ISO | located in, IEA (4):
- Abcg2 (ATP binding cassette subfamily G member 2)
- Ffar3 (free fatty acid receptor 3)
- Mrgprx3 (MAS related GPR family member X3)
- Ifngr1 (interferon gamma receptor 1)

Shown not to apply (3):
- Creb3 : located in, ISO
- Galk1 (galactokinase 1): located in, ISO
- Pde4d : located in, ISO
